Organism: Pseudomonas aeruginosa PAO1
Source: Gene Ontology annotations
Aspect: biological process
Evidence codes: IMP mutant phenotype

Genes annotated directly (1):
- PA1340 (amino acid ABC transporter permease): involved in, IMP PMID:18833300

GO term: L-glutamine import across plasma membrane
The directed movement of L-glutamine from outside of a cell, across the plasma membrane and into the cytosol.
Identifier: GO:1903803
Synonyms: L-glutamine import into cell; L-glutamine uptake
Parent terms: is a L-glutamine transport; is a amino acid import across plasma membrane; is a L-alpha-amino acid transmembrane transport
